Organism: Sus scrofa
Source: Gene Ontology annotations
Aspect: molecular function
Evidence codes: IBA biological aspect of ancestor; IEA electronic annotation

Genes annotated directly (1):
- LSS: enables, IBA; IEA

GO term: lanosterol synthase activity
Catalysis of the reaction: (S)-2,3-epoxysqualene = lanosterol. This is a cyclization reaction that forms the sterol nucleus.
Identifier: GO:0000250
Synonyms: 2,3-epoxysqualene-lanosterol cyclase activity; OSC; oxidosqualene-lanosterol cyclase activity; oxidosqualene:lanosterol cyclase activity
Parent terms: is a oxidosqualene cyclase activity
